Organism: Aspergillus nidulans FGSC A4
Source: Gene Ontology annotations
Aspect: biological process
Evidence codes: IBA biological aspect of ancestor; IEA electronic annotation

Genes annotated directly (1):
- ANIA_10054 (ketohexokinase): involved in, IBA; IEA

Further genes annotated to more specific terms (8):
xdhA, ANIA_04336, ANIA_08552, ANIA_03700, ANIA_00774, ANIA_08109, ANIA_02666, ANIA_00942

GO term: fructose metabolic process
The chemical reactions and pathways involving fructose, the ketohexose arabino-2-hexulose. Fructose exists in a open chain form or as a ring compound. D-fructose is the sweetest of the sugars and is found free in a large number of fruits and honey.
Identifier: GO:0006000
Synonyms: fructose metabolism
Parent terms: is a hexose metabolic process
Child terms with annotated genes: fructose biosynthetic process (8)
